Set: hypertensive nephropathy
Organism: Homo sapiens
Source: Enrichr library DisGeNET
Set type: genes associated with a disease
Resource: https://www.disgenet.org

Genes (13):
- ACE (angiotensin I converting enzyme)
- APOL1 (apolipoprotein L1)
- HNP1 (Hypertensive nephropathy)
- SYNPO (synaptopodin)
- NT5E (5'-nucleotidase ecto)
- MIR107 (microRNA 107)
- CHGA (chromogranin A)
- REN (renin)
- CYP3A5 (cytochrome P450 family 3 subfamily A member 5)
- CYP3A4 (cytochrome P450 family 3 subfamily A member 4)
- BASP1 (brain abundant membrane attached signal protein 1)
- AGT (angiotensinogen)
- CYP4A11 (cytochrome P450 family 4 subfamily A member 11)
